# protein localization to chromosome, centromeric region

Organism: Sus scrofa
Source: Gene Ontology annotations
Aspect: biological process
Evidence codes: IEA electronic annotation

Any process in which a protein is transported to, or maintained at, the centromeric region of a chromosome.

Genes annotated directly (3):
- CENPA (centromere protein A): involved in, IEA
- HASPIN (histone H3 associated protein kinase): involved in, IEA
- RB1 (RB transcriptional corepressor 1): involved in, IEA

Further genes annotated to more specific terms (9):
CDK1, SPDL1, ZW10, KNL1, MTBP, ZWILCH, BUB3, AURKB, IK

Identifier: GO:0071459
Synonyms: protein localisation to chromosome, centromeric region; protein localization to centromere; protein localization to chromosome, centric region
Parent terms: is a protein localization to chromosome
Child terms with annotated genes: protein localization to kinetochore (9)
